LINC01681
Homo sapiens, Enrichr library lncHUB lncRNA Co-Expression

Set type: genes whose expression correlates most with the named gene across public RNA-seq samples
Resource: https://amp.pharm.mssm.edu/lnchub/

Genes (100):
C8A, F13B, HCN3, COX7B2, RBP4, PFKFB1, HPR, PIPOX, SLC38A4, ASGR1, C2, FETUB, AKR1D1, GCKR, ITIH4, GALK1, PLG, MTHFS, SLC38A3, RIDA, TTC39C, APOA5, SLC22A25, F11, C8B,
ABCG8, ORM2, UGT2B4, KNG1, MLXIPL, SERPINC1, C4BPB, HAGH, SLC22A1, PCYT2, HORMAD2, GAMT, GC, HRG, FH, KLKB1, SERPIND1, GCK, APOC1, NR1I3, CYP7A1, PON1, LINC03043, AMBP, GBP7,
ITIH3, DDTL, A1BG, RTP3, ABCG5, MST1, APOC3, ITIH1, CPN2, REEP6, GLYCTK, UPB1, GOLT1A, IL27, ALB, HSD17B6, DCXR, HJV, PXMP2, CPB2, MASP2, AGXT, PLGLB1, DAO, MAT1A,
OR5H2, PROC, F2, AKR1C4, POU2AF2, C8G, CFHR2, HPX, TFR2, APOC2, APOC4-APOC2, ARG1, FGGY, ST20-MTHFS, SERPINA10, PKLR, APOC4, UGT2B10, ANG, CFHR1, HAAO, F12, ABCB4, APOH, APCS
